Organism: Danio rerio
Source: Alliance of Genome Resources curated wild-type expression
Aspect: zebrafish anatomy

Genes expressed here (3):
- acvrl1 (activin A receptor like type 1): (Pharyngula:Prim-25, RNA in situ) PMID:23863480
- erg (ETS transcription factor ERG): (Pharyngula:Prim-15, RNA in situ) PMID:19027849; (Pharyngula:Prim-5, RNA in situ) PMID:19027849
- mcamb (melanoma cell adhesion molecule b): (Pharyngula:Prim-5, RNA in situ)

Structure: cranial division of the internal carotid artery
Caudal branch of the internal carotid artery that gives rise to the branches that supply the diencephalon and telencephalon.
Identifier: ZFA:0001059
Synonyms: anterior cerebral carotid artery; anterior rami of the cerebral carotid artery; CrDI; rostral division of the internal carotid artery
Parent terms: is a anatomical entity; is a artery; part of internal carotid artery
